Organism: Homo sapiens
Source: Rat Genome Database disease ontology annotations
Evidence codes: IAGP association of genotype and phenotype

Genes annotated directly (1):
- ARL3 (ARF like GTPase 3): IAGP from OMIM; IAGP from ClinVar PMID:25741868

Disease: retinitis pigmentosa 83
A retinitis pigmentosa characterized by onset of night blindness in the first decade of life, decreased central vision in the second decade of life, and retinal degeneration that has material basis in heterozygous mutation in ARL3 on chromosome 10q24.32.
Identifier: DOID:0112140
Synonyms: RP83
Parent terms: is a autosomal dominant disease; is a retinitis pigmentosa
